Organism: Homo sapiens
Source: Harmonizome dataset GeneRIF Biological Term Annotations
Set type: biological term
Association: gene-biological term associations from literature-supported statements describing functions of genes
Measurement: association by literature curation

Genes (341):
XRCC5, CCL2, NME1, MMP1, NPPB, TSLP, GFPT1, RTEL1, FADS1, AGT, AKAP1, PRDX4, HMOX1, ALOX15, NPY2R, APEX1, BUB1B, BIRC5, LIPG, UNG, NTF4, MAML2, STAT3, TAB2, MMP7,
ANXA5, IL4, FLT3, TERC, RELA, LIPC, PRKACA, PIM1, ABCB1, ATXN1, NR1I2, NR1H3, PRKDC, MIR487A, IL5, SLC8A1, SHH, TNF, GEMIN2, HIF1A, CDH1, TNFRSF6B, SEMG1, SF3B1, MIR155,
HTR7, UGT1A9, STAT6, HCAR2, SLC16A4, UBD, EBAG9, EDNRA, MIR31, EML4, MTOR, PCSK9, FAM168A, ADORA2A, ADCY8, PRKCA, GADD45A, CD247, MIR21, CDC14B, DCLRE1C, SP110, TPH2, MIRLET7A1, NUP214,
NPY1R, PDGFRA, POLG, LDLR, MIR29A, SPP1, VEGFA, NMI, PHB1, MAGED1, HAMP, ABCC1, HLA-B, PLAUR, IKZF1, IRS1, EGF, LCAT, ABCC4, KIR3DL1, TNFRSF1A, TSHR, MIR497, SFTPC, WRN,
CAMTA1, DNAL1, SFRP1, SCNN1D, HDAC1, MT1G, ST14, MRE11, SREBF2, TNFRSF9, ABCG2, THBS1, SOCS3, CEBPB, IGF1, NAT1, RXFP1, CHM, HNRNPA2B1, MT-ND2, ADCY3, EPHA2, SIRT1, NR5A2, SLCO1A2,
MKI67, ADM, OGT, XRCC6, FOXP1, MAPK1, TERT, DKC1, MIR504, BRCA2, BAX, CYP19A1, PALB2, TP63, MCPH1, EGFR, IPO7, SOCS2, CXCL8, LGALS3BP, DDIT4L, IL2, STING1, AKT1, PLAT,
CIAPIN1, MIR137, PTEN, IL12B, IL15, ENOSF1, APOA1, ALK, SLCO1B3, TGFBI, BCO1, PLAU, RASSF1, BDNF, TNFRSF13B, NCEH1, DIO2, MMP9, AP1M2, TP53, BCL2, FHIT, BRCA1, NR3C1, SEMG2,
EDNRB, S1PR1, ADORA2B, CYP1B1, GDF11, TRIM63, NBN, RHOC, EPHB2, GATA2, APOH, ABCA1, FOXA2, MAL2, TRIM5, ESRP1, MAPK3, CDC14A, TYR, STUB1, ADRB2, ETS2, TIMP1, UGCG, MAPK8,
RAC1, KARS1, ARNT, SCARB1, TBX2, IDH1, NEWENTRY, CDK8, BCR, PLA2G2A, CDKN1A, GUCY2C, COL1A2, SAA1, ETV6, RHOA, REN, RHOB, HLA-A, BRAF, CNR1, KLK3, TEP1, SP1, SREBF1,
CD33, IL13, RARA, KLK14, WWTR1, CRTC1, HP, APOBEC3G, BMP7, TGFB1, MIR33A, CCN2, CRHR2, MAPT, IKBKG, YBX1, ACD, SLC2A4, ELAVL1, IFNG, SAMHD1, PPIA, CD63, PIK3CA, NF1,
NPM2, FGFR1, ERG, CAT, ADRB1, ATP1B1, NAB2, MIR33B, APOBEC3A, ABCG1, CETP, B4GALNT1, ATM, ABO, SMAD3, RAB9A, MMP8, MAP4, TARDBP, RETN, GATA1, PRSS8, PTGS2, GGCX, EZR,
RUNX1, CTNNB1, TOP1, CLCA2, CYBB, TNFSF13B, GRIN1, MUSK, MMP28, CUBN, NKX2-1, PRDX3, FIP1L1, LAMTOR5, AGRN, IDO1, WT1, ADCY1, TNFSF10, HSPB6, SP3, CTCF, PPM1D, CD44, EIF2AK3,
DNMT1, PDZK1, JAM3, LPAR1, PLTP, BUB1, MYC, ABCC10, NFKB1, IDH2, RHBDD2, SLC2A1, SLC25A37, DHX9, EIF4E, IL18, HSPA5, ZC3H7B, APOBEC3H, SERPINE1, S100A1, CXCL12, SLCO1B1, KHDRBS1, PROM2,
IL18BP, KDR, PML, CLPTM1L, CCND1, FXN, TNFSF9, FOXP3, MIR370, TGM2, KISS1, FECH, ANXA2, CDKN2A, SATB2, ABCC5

Gene list: reverse
